# Plagiocephaly

Organism: Homo sapiens
Source: Enrichr library Rare Diseases AutoRIF Gene Lists
Set type: genes associated with a disease
Resource: https://amp.pharm.mssm.edu/geneshot/

Genes (82):
MSN, PTCH1, TWIST1, PIP, CAST, GALM, EHMT1, TGFB2, HP, FGFR2, SMS, JAG1, POMC, ARC, NODAL, PELO, FGFR1, NSD1, SPRY1, NALCN, NOTCH2, RAN, MECP2, NSF, SPR,
CDKL5, F7, KY, MSC, SMAD6, LEFTY1, UNC79, DLX5, POLE, MSX1, PAX3, MED13L, FGF8, AFP, DCT, BMP2, POLK, RUNX2, PTS, NEUROG1, LEFTY2, LIPA, TGFB3, IRF6, OLAH,
COL1A1, DMD, SHH, PAX9, SMURF1, BMP4, TIFAB, UBE3A, TIFA, LEP, PTER, TGFB1, PITX2, AGA, TP63, INS, FGFR3, CRP, SPRY4, IQSEC2, CAD, PSD, CAPS, ACD, MEF2C,
ANO2, FOXG1, HBM, NSDHL, MSX2, PRUNE1, UNC80
